Organism: Homo sapiens
Source: Human Protein Atlas (part 1 of 2)

Genes (970):
- A2M: (group enriched, 1846.2 nCPM)
- A4GALT: (group enriched, 38.0 nCPM)
- ABCB1: (cell type enriched, 4738.8 nCPM)
- ABCB4: (group enriched, 25.7 nCPM)
- ABCC6: (cell type enhanced, 19.5 nCPM)
- ABCG2: (cell type enriched, 1911.5 nCPM)
- ACE: (cell type enhanced, 5.9 nCPM)
- ACER2 (alkaline ceramidase 2): (cell type enhanced, 204.4 nCPM)
- ACKR1: (cell type enhanced, 48.8 nCPM)
- ACSL5: (cell type enhanced, 116.0 nCPM)
- ACVR1: (cell type enhanced, 743.4 nCPM)
- ACVRL1: (cell type enriched, 100.5 nCPM)
- ADAD2: (cell type enhanced, 3.3 nCPM)
- ADAM15: (cell type enhanced, 104.0 nCPM)
- ADAMTS1: (group enriched, 196.7 nCPM)
- ADAMTS6: (cell type enhanced, 265.1 nCPM)
- ADCY4 (adenylate cyclase 4): (cell type enriched, 108.9 nCPM)
- ADGRF5: (group enriched, 767.0 nCPM)
- ADGRG6 (adhesion G protein-coupled receptor G6): (cell type enhanced, 268.7 nCPM)
- ADGRL4: (cell type enriched, 529.5 nCPM)
- ADIPOR2: (group enriched, 912.8 nCPM)
- ADIRF: (cell type enhanced, 157.3 nCPM)
- ADM5: (cell type enriched, 10.4 nCPM)
- ADPRH: (cell type enhanced, 9.8 nCPM)
- AFAP1L1: (group enriched, 110.3 nCPM)
- AFAP1L2: (group enriched, 254.2 nCPM)
- AGFG1 (ArfGAP with FG repeats 1): (cell type enhanced, 736.3 nCPM)
- AHNAK: (cell type enhanced, 159.9 nCPM)
- AIF1L: (cell type enhanced, 139.2 nCPM)
- ALPL: (cell type enriched, 166.4 nCPM)
- ALS2CL: (cell type enhanced, 41.2 nCPM)
- ANGPT2: (cell type enhanced, 236.5 nCPM)
- ANKRD29: (cell type enhanced, 207.0 nCPM)
- ANKRD37: (cell type enhanced, 142.0 nCPM)
- ANKS1A (ankyrin repeat and sterile alpha motif domain containing 1A): (cell type enhanced, 713.6 nCPM)
- ANO2: (cell type enriched, 1260.0 nCPM)
- ANXA1: (group enriched, 140.6 nCPM)
- ANXA3: (cell type enriched, 341.4 nCPM)
- ANXA9: (cell type enhanced, 3.5 nCPM)
- APCDD1: (cell type enhanced, 277.3 nCPM)
- APLN: (cell type enhanced, 6.6 nCPM)
- APOL1: (group enriched, 30.4 nCPM)
- APOL3: (group enriched, 72.8 nCPM)
- APOL4: (cell type enhanced, 2.4 nCPM)
- APOLD1: (cell type enhanced, 270.2 nCPM)
- ARAP3: (group enriched, 96.5 nCPM)
- ARHGAP29: (cell type enhanced, 847.4 nCPM)
- ARHGAP31: (cell type enhanced, 559.0 nCPM)
- ARHGEF15: (cell type enriched, 56.2 nCPM)
- ARHGEF19: (cell type enhanced, 7.2 nCPM)
- ARID5A: (group enriched, 94.1 nCPM)
- ARL15: (cell type enhanced, 3123.7 nCPM)
- ARL4A: (cell type enhanced, 148.3 nCPM)
- ARL5B: (cell type enhanced, 105.2 nCPM)
- ARPC1B: (group enriched, 88.0 nCPM)
- ART1: (cell type enriched, 6.4 nCPM)
- ART5 (ADP-ribosyltransferase 5): (cell type enhanced, 2.7 nCPM)
- ASB9: (cell type enhanced, 8.2 nCPM)
- ATF3 (activating transcription factor 3): (group enriched, 116.3 nCPM)
- ATOH8: (group enriched, 35.5 nCPM)
- ATP10A: (cell type enriched, 2806.9 nCPM)
- B2M: (cell type enhanced, 2406.5 nCPM)
- B4GALT1: (cell type enhanced, 198.7 nCPM)
- BACE2: (cell type enhanced, 303.0 nCPM)
- BAG3: (cell type enhanced, 94.6 nCPM)
- BAIAP2L1: (cell type enhanced, 63.4 nCPM)
- BAMBI: (group enriched, 76.5 nCPM)
- BATF2 (basic leucine zipper ATF-like transcription factor 2): (cell type enhanced, 5.1 nCPM)
- BBS9: (cell type enhanced, 1945.4 nCPM)
- BCAM: (group enriched, 121.2 nCPM)
- BCL3: (cell type enhanced, 13.5 nCPM)
- BCL6B: (cell type enriched, 24.6 nCPM)
- BHLHE40: (cell type enhanced, 208.8 nCPM)
- BIRC3: (cell type enhanced, 44.7 nCPM)
- BMP6: (group enriched, 361.6 nCPM)
- BMX: (cell type enriched, 41.4 nCPM)
- BNC2: (group enriched, 332.7 nCPM)
- BSG: (cell type enhanced, 700.9 nCPM)
- BST2: (cell type enhanced, 258.9 nCPM)
- BTG2: (cell type enhanced, 171.5 nCPM)
- BTNL3: (cell type enriched, 3.7 nCPM)
- BTNL8: (cell type enriched, 21.0 nCPM)
- BTNL9: (cell type enhanced, 549.0 nCPM)
- C11orf91 (chromosome 11 open reading frame 91): (cell type enhanced, 2.0 nCPM)
- C19orf33 (chromosome 19 open reading frame 33): (group enriched, 5.5 nCPM)
- C1orf54: (cell type enhanced, 110.5 nCPM)
- C2CD4B: (cell type enriched, 44.2 nCPM)
- C9orf40: (cell type enhanced, 33.3 nCPM)
- CA4: (group enriched, 253.1 nCPM)
- CA5A: (cell type enriched, 19.7 nCPM)
- CABP4: (cell type enhanced, 3.8 nCPM)
- CALCRL: (cell type enhanced, 403.4 nCPM)
- CALHM2: (cell type enhanced, 15.0 nCPM)
- CALHM5: (group enriched, 10.7 nCPM)
- CARD10: (cell type enriched, 30.4 nCPM)
- CARD16 (caspase recruitment domain family member 16): (group enriched, 15.1 nCPM)
- CARD6: (cell type enhanced, 27.0 nCPM)
- CARD8: (group enriched, 164.3 nCPM)
- CASKIN2: (cell type enhanced, 43.8 nCPM)
- CASP1: (group enriched, 12.0 nCPM)
- CASP10: (group enriched, 170.8 nCPM)
- CASP12: (cell type enhanced, 25.8 nCPM)
- CASP4: (group enriched, 78.1 nCPM)
- CASP7: (group enriched, 25.6 nCPM)
- CASS4: (group enriched, 82.4 nCPM)
- CASTOR1: (cell type enhanced, 15.8 nCPM)
- CAV1: (group enriched, 113.1 nCPM)
- CAV2: (group enriched, 88.1 nCPM)
- CAVIN1: (group enriched, 141.4 nCPM)
- CAVIN2: (group enriched, 237.5 nCPM)
- CBX2: (cell type enhanced, 2.7 nCPM)
- CCDC141: (group enriched, 115.1 nCPM)
- CCDC68: (group enriched, 136.6 nCPM)
- CCDC69: (cell type enhanced, 44.3 nCPM)
- CCL14: (cell type enriched, 11.9 nCPM)
- CCL28: (cell type enhanced, 19.1 nCPM)
- CCM2L: (group enriched, 102.2 nCPM)
- CCN1: (cell type enhanced, 104.7 nCPM)
- CCN2: (cell type enhanced, 185.1 nCPM)
- CCND1 (cyclin D1): (group enriched, 33.0 nCPM)
- CCND3 (cyclin D3): (cell type enhanced, 332.2 nCPM)
- CCNL1 (cyclin L1): (cell type enhanced, 254.4 nCPM)
- CCRL2: (cell type enhanced, 7.7 nCPM)
- CD109: (group enriched, 116.4 nCPM)
- CD151: (group enriched, 72.8 nCPM)
- CD19: (cell type enhanced, 1.2 nCPM)
- CD2AP: (cell type enhanced, 336.5 nCPM)
- CD300LG: (cell type enhanced, 1.9 nCPM)
- CD320: (cell type enriched, 323.2 nCPM)
- CD34: (cell type enriched, 241.9 nCPM)
- CD58 (CD58 molecule): (cell type enhanced, 93.1 nCPM)
- CD59: (cell type enhanced, 276.6 nCPM)
- CD8B2: (group enriched, 23.5 nCPM)
- CD93: (group enriched, 34.4 nCPM)
- CDA: (cell type enriched, 44.2 nCPM)
- CDC14A: (cell type enhanced, 254.0 nCPM)
- CDC42EP2: (cell type enhanced, 15.9 nCPM)
- CDC42EP5: (cell type enhanced, 20.2 nCPM)
- CDC45: (cell type enriched, 4.4 nCPM)
- CDCA7L: (cell type enhanced, 22.8 nCPM)
- CDH23: (cell type enhanced, 195.7 nCPM)
- CDH5: (cell type enriched, 186.4 nCPM)
- CDK1: (group enriched, 4.4 nCPM)
- CDK2: (cell type enhanced, 13.0 nCPM)
- CDKN1A: (group enriched, 56.7 nCPM)
- CDKN2B: (cell type enhanced, 5.4 nCPM)
- CDYL2: (cell type enhanced, 339.9 nCPM)
- CEBPD (CCAAT enhancer binding protein delta): (cell type enhanced, 186.9 nCPM)
- CEMIP2: (cell type enhanced, 778.3 nCPM)
- CETP: (cell type enriched, 9.8 nCPM)
- CFB: (cell type enhanced, 5.7 nCPM)
- CFH: (group enriched, 317.6 nCPM)
- CFHR3: (cell type enhanced, 1.3 nCPM)
- CFI: (cell type enriched, 68.4 nCPM)
- CFLAR: (cell type enhanced, 507.5 nCPM)
- CGNL1: (cell type enhanced, 760.9 nCPM)
- CHMP4C: (group enriched, 6.8 nCPM)
- CHST14: (group enriched, 6.5 nCPM)
- CHSY1: (cell type enhanced, 350.1 nCPM)
- CIMAP1D: (cell type enhanced, 1.8 nCPM)
- CLDN14: (cell type enhanced, 3.6 nCPM)
- CLDN23: (cell type enhanced, 1.3 nCPM)
- CLDN5: (cell type enriched, 1608.8 nCPM)
- CLEC14A: (cell type enriched, 157.6 nCPM)
- CLEC1A (C-type lectin domain family 1 member A): (group enriched, 148.0 nCPM)
- CLEC2B: (group enriched, 152.7 nCPM)
- CLEC3B: (group enriched, 655.3 nCPM)
- CLEC4E (C-type lectin domain family 4 member E): (cell type enhanced, 3.2 nCPM)
- CLIC1: (group enriched, 84.3 nCPM)
- CLIC2: (cell type enhanced, 63.4 nCPM)
- CLIC4: (cell type enhanced, 719.9 nCPM)
- CLIC5: (cell type enriched, 204.7 nCPM)
- CMPK2 (cytidine/uridine monophosphate kinase 2): (cell type enhanced, 33.9 nCPM)
- CMTM8: (cell type enhanced, 300.9 nCPM)
- CNFN: (cell type enhanced, 4.5 nCPM)
- CNOT8: (cell type enriched, 197.3 nCPM)
- COBLL1: (group enriched, 2638.0 nCPM)
- COPZ2: (group enriched, 16.7 nCPM)
- CORO1B: (cell type enhanced, 35.6 nCPM)
- CPD: (cell type enhanced, 443.5 nCPM)
- CPNE8 (copine 8): (cell type enhanced, 566.3 nCPM)
- CPT1A: (cell type enhanced, 107.2 nCPM)
- CRACR2B: (cell type enhanced, 20.7 nCPM)
- CRIM1: (cell type enhanced, 1377.3 nCPM)
- CRIP2: (cell type enhanced, 182.5 nCPM)
- CRIPTO: (cell type enriched, 5.4 nCPM)
- CSF3: (cell type enhanced, 3.2 nCPM)
- CSRNP1 (cysteine and serine rich nuclear protein 1): (cell type enhanced, 25.6 nCPM)
- CSRP2: (group enriched, 119.8 nCPM)
- CT45A1 (cancer/testis antigen family 45 member A1): (cell type enriched, 9.2 nCPM)
- CT45A10: (cell type enriched, 2.1 nCPM)
- CTNNB1: (cell type enhanced, 823.7 nCPM)
- CTTNBP2NL: (group enriched, 294.4 nCPM)
- CXCL1: (group enriched, 14.3 nCPM)
- CXCL10: (group enriched, 8.0 nCPM)
- CXCL11: (cell type enriched, 3.9 nCPM)
- CXCL12: (cell type enhanced, 96.7 nCPM)
- CXCL2: (cell type enriched, 89.8 nCPM)
- CXCL3 (C-X-C motif chemokine ligand 3): (cell type enriched, 25.5 nCPM)
- CXCL8: (cell type enhanced, 9.7 nCPM)
- CYP24A1: (cell type enriched, 8.0 nCPM)
- CYP39A1: (cell type enhanced, 30.1 nCPM)
- CYP4B1: (group enriched, 7.0 nCPM)
- CYSLTR1: (cell type enhanced, 47.8 nCPM)
- CYYR1: (cell type enriched, 451.9 nCPM)
- DAB2: (cell type enhanced, 19.4 nCPM)
- DAB2IP: (cell type enhanced, 197.4 nCPM)
- DACH1: (cell type enhanced, 827.9 nCPM)
- DACT2: (group enriched, 38.9 nCPM)
- DCBLD1: (cell type enhanced, 88.9 nCPM)
- DDAH2: (group enriched, 46.7 nCPM)
- DDX60: (cell type enhanced, 118.2 nCPM)
- DDX60L: (cell type enhanced, 195.8 nCPM)
- DEGS2: (cell type enhanced, 78.0 nCPM)
- DENND2C: (cell type enhanced, 152.0 nCPM)
- DENND3: (cell type enhanced, 216.5 nCPM)
- DEPP1: (cell type enriched, 158.4 nCPM)
- DHH: (cell type enriched, 8.2 nCPM)
- DHRS3: (group enriched, 69.6 nCPM)
- DIPK2B: (cell type enriched, 406.1 nCPM)
- DKK2: (cell type enhanced, 100.3 nCPM)
- DLL4: (group enriched, 81.0 nCPM)
- DNAJB1: (cell type enhanced, 153.4 nCPM)
- DNASE1L1: (cell type enhanced, 21.6 nCPM)
- DNASE1L3: (cell type enhanced, 4.3 nCPM)
- DOCK1: (cell type enhanced, 661.0 nCPM)
- DOCK6: (cell type enhanced, 161.7 nCPM)
- DOCK9: (cell type enhanced, 1719.0 nCPM)
- DPEP2 (dipeptidase 2): (group enriched, 32.1 nCPM)
- DSP: (group enriched, 40.8 nCPM)
- DTX3L: (cell type enhanced, 59.2 nCPM)
- DUSP1: (cell type enhanced, 653.9 nCPM)
- DUSP23 (dual specificity phosphatase 23): (cell type enhanced, 29.1 nCPM)
- DUSP5: (cell type enhanced, 102.9 nCPM)
- DUSP6: (cell type enhanced, 65.1 nCPM)
- EBF1: (group enriched, 1015.5 nCPM)
- ECSCR: (cell type enriched, 9.7 nCPM)
- ECT2 (epithelial cell transforming 2): (cell type enriched, 57.2 nCPM)
- EDN1: (cell type enriched, 140.5 nCPM)
- EDN3: (group enriched, 95.4 nCPM)
- EFCC1: (cell type enhanced, 25.3 nCPM)
- EFNA1: (group enriched, 55.9 nCPM)
- EFNB2: (cell type enhanced, 278.2 nCPM)
- EGFL7: (cell type enriched, 586.0 nCPM)
- EGFL8 (EGF like domain multiple 8): (cell type enriched, 130.5 nCPM)
- EHBP1L1: (group enriched, 32.6 nCPM)
- EHD4: (cell type enhanced, 61.1 nCPM)
- ELF1: (cell type enhanced, 381.7 nCPM)
- ELK3: (group enriched, 173.0 nCPM)
- ELN: (cell type enhanced, 117.7 nCPM)
- ELOVL7: (cell type enriched, 1911.7 nCPM)
- EMCN (endomucin): (cell type enriched, 806.0 nCPM)
- EMP1: (cell type enhanced, 133.1 nCPM)
- EMP2: (cell type enhanced, 251.9 nCPM)
- ENG: (cell type enhanced, 451.0 nCPM)
- ENSG00000258989: (cell type enhanced, 4.6 nCPM)
- ENTPD1: (group enriched, 342.1 nCPM)
- EOGT (EGF domain specific O-linked N-acetylglucosamine transferase): (cell type enhanced, 153.1 nCPM)
- EPAS1: (group enriched, 1673.4 nCPM)
- EPB41L4A: (cell type enhanced, 628.5 nCPM)
- EPHA2: (group enriched, 18.5 nCPM)
- EPHB4: (cell type enriched, 26.8 nCPM)
- EPS8L1 (EPS8 signaling adaptor L1): (cell type enhanced, 2.3 nCPM)
- EPSTI1: (group enriched, 317.8 nCPM)
- ERAP2: (cell type enhanced, 58.8 nCPM)
- ERG: (cell type enriched, 838.9 nCPM)
- ERICH4: (cell type enriched, 5.9 nCPM)
- ERVMER34-1: (cell type enriched, 8.0 nCPM)
- ESAM: (group enriched, 194.5 nCPM)
- ESM1: (group enriched, 3.2 nCPM)
- ESYT2: (cell type enhanced, 1378.2 nCPM)
- ETS1: (group enriched, 425.9 nCPM)
- ETS2: (cell type enriched, 528.4 nCPM)
- EVA1A: (cell type enhanced, 21.0 nCPM)
- EVA1B: (group enriched, 45.1 nCPM)
- EVA1C: (cell type enhanced, 373.4 nCPM)
- EXOC3L1: (cell type enhanced, 4.4 nCPM)
- EXOC3L2: (cell type enhanced, 9.4 nCPM)
- F11R: (cell type enhanced, 54.7 nCPM)
- F2RL3: (cell type enhanced, 1.1 nCPM)
- FAM107A: (group enriched, 91.3 nCPM)
- FAM110D: (cell type enriched, 32.0 nCPM)
- FAM111A: (cell type enhanced, 75.5 nCPM)
- FAM124B (family with sequence similarity 124 member B): (group enriched, 22.2 nCPM)
- FAM167B: (group enriched, 8.1 nCPM)
- FAM3D: (cell type enriched, 1.5 nCPM)
- FAM43A: (cell type enhanced, 56.2 nCPM)
- FAM89A (family with sequence similarity 89 member A): (cell type enhanced, 95.7 nCPM)
- FAS: (group enriched, 20.1 nCPM)
- FAT4: (cell type enhanced, 195.4 nCPM)
- FAXDC2: (cell type enhanced, 244.8 nCPM)
- FBLN5: (cell type enhanced, 83.2 nCPM)
- FCHO2 (FCH and mu domain containing endocytic adaptor 2): (cell type enhanced, 414.0 nCPM)
- FCN3: (cell type enhanced, 2.4 nCPM)
- FES: (cell type enhanced, 30.9 nCPM)
- FGD5: (cell type enriched, 240.3 nCPM)
- FGD6: (group enriched, 349.0 nCPM)
- FGF18: (cell type enhanced, 6.0 nCPM)
- FGR: (group enriched, 71.5 nCPM)
- FHL3: (cell type enhanced, 42.8 nCPM)
- FKBP9: (cell type enhanced, 105.1 nCPM)
- FLI1: (group enriched, 1439.5 nCPM)
- FLNB: (cell type enhanced, 440.4 nCPM)
- FLT1: (cell type enriched, 3142.1 nCPM)
- FLT4: (cell type enriched, 32.6 nCPM)
- FLVCR2: (group enriched, 167.0 nCPM)
- FMNL3: (group enriched, 316.3 nCPM)
- FN1: (cell type enhanced, 716.1 nCPM)
- FOS: (group enriched, 364.6 nCPM)
- FOSL1: (group enriched, 9.3 nCPM)
- FOSL2: (group enriched, 126.2 nCPM)
- FOXC1: (group enriched, 128.4 nCPM)
- FOXF1: (cell type enriched, 55.5 nCPM)
- FOXF2: (group enriched, 51.2 nCPM)
- FOXL2: (cell type enriched, 18.5 nCPM)
- FOXL2NB: (cell type enriched, 15.5 nCPM)
- FOXO1: (cell type enhanced, 551.9 nCPM)
- FOXP1: (cell type enhanced, 1494.5 nCPM)
- FOXQ1: (cell type enhanced, 122.7 nCPM)
- FSTL1: (group enriched, 65.8 nCPM)
- FUT1: (cell type enhanced, 4.4 nCPM)
- FXYD5: (group enriched, 83.9 nCPM)
- FZD4: (cell type enriched, 83.6 nCPM)
- FZD6: (cell type enhanced, 156.0 nCPM)
- G6PC2: (cell type enhanced, 2.2 nCPM)
- GABRR2 (gamma-aminobutyric acid type A receptor subunit rho2): (cell type enhanced, 7.8 nCPM)
- GADD45A: (cell type enhanced, 44.4 nCPM)
- GADD45B: (cell type enhanced, 102.1 nCPM)
- GALNT15: (group enriched, 311.0 nCPM)
- GARRE1: (cell type enhanced, 325.9 nCPM)
- GATA2: (cell type enriched, 71.9 nCPM)
- GATA6: (cell type enhanced, 18.6 nCPM)
- GBP1: (cell type enhanced, 42.7 nCPM)
- GBP2: (group enriched, 84.4 nCPM)
- GBP3: (cell type enhanced, 32.2 nCPM)
- GBP4: (cell type enriched, 139.1 nCPM)
- GBP6: (cell type enhanced, 3.6 nCPM)
- GCH1: (cell type enhanced, 79.9 nCPM)
- GCNT1: (cell type enhanced, 169.4 nCPM)
- GIMAP1: (group enriched, 82.1 nCPM)
- GIMAP2: (group enriched, 21.4 nCPM)
- GIMAP4: (group enriched, 71.7 nCPM)
- GIMAP5: (group enriched, 108.9 nCPM)
- GIMAP6: (group enriched, 49.5 nCPM)
- GIMAP7: (group enriched, 225.8 nCPM)
- GIMAP8: (group enriched, 127.2 nCPM)
- GIPC3: (cell type enhanced, 6.9 nCPM)
- GJA5: (group enriched, 25.0 nCPM)
- GNAI2: (cell type enhanced, 265.0 nCPM)
- GNG11: (cell type enhanced, 203.7 nCPM)
- GNG5: (cell type enhanced, 110.6 nCPM)
- GNGT1: (cell type enhanced, 4.1 nCPM)
- GPCPD1: (cell type enriched, 2622.5 nCPM)
- GPD1L: (cell type enhanced, 121.1 nCPM)
- GPIHBP1: (group enriched, 32.9 nCPM)
- GPR146: (cell type enhanced, 52.2 nCPM)
- GPR35: (cell type enhanced, 11.6 nCPM)
- GPR85: (cell type enriched, 588.1 nCPM)
- GPRC5A: (cell type enhanced, 18.0 nCPM)
- GRAP: (group enriched, 22.6 nCPM)
- GRAPL: (group enriched, 10.4 nCPM)
- GRB10: (cell type enhanced, 604.7 nCPM)
- GRP: (group enriched, 40.7 nCPM)
- GSDMD: (group enriched, 44.7 nCPM)
- GSN: (group enriched, 219.9 nCPM)
- H1-2: (cell type enhanced, 13.0 nCPM)
- H2BC11: (group enriched, 8.1 nCPM)
- HAL: (cell type enhanced, 1.6 nCPM)
- HAPLN3: (group enriched, 24.4 nCPM)
- HBA1: (cell type enhanced, 18.7 nCPM)
- HBA2: (cell type enhanced, 40.0 nCPM)
- HBB: (cell type enhanced, 66.8 nCPM)
- HBEGF: (cell type enhanced, 33.9 nCPM)
- HDAC7: (cell type enhanced, 137.4 nCPM)
- HEG1: (cell type enriched, 788.5 nCPM)
- HELZ2 (helicase with zinc finger 2): (cell type enhanced, 30.4 nCPM)
- HERC5: (cell type enhanced, 52.3 nCPM)
- HERC6: (cell type enhanced, 133.8 nCPM)
- HERPUD1: (cell type enhanced, 645.6 nCPM)
- HES1: (group enriched, 134.8 nCPM)
- HEY1 (hes related family bHLH transcription factor with YRPW motif 1): (cell type enhanced, 60.2 nCPM)
- HHEX (hematopoietically expressed homeobox): (group enriched, 34.8 nCPM)
- HHIPL2: (cell type enhanced, 2.2 nCPM)
- HIF3A: (group enriched, 398.9 nCPM)
- HILPDA: (cell type enhanced, 59.6 nCPM)
- HLA-A: (cell type enhanced, 514.2 nCPM)
- HLA-B: (group enriched, 703.3 nCPM)
- HLA-C: (cell type enhanced, 519.5 nCPM)
- HLA-E: (cell type enhanced, 878.4 nCPM)
- HLA-F: (cell type enhanced, 81.5 nCPM)
- HLF: (cell type enhanced, 472.6 nCPM)
- HLX: (cell type enriched, 13.6 nCPM)
- HMCN1: (cell type enriched, 397.0 nCPM)
- HPGD: (group enriched, 47.0 nCPM)
- HRCT1: (cell type enriched, 35.1 nCPM)
- HSPA12B: (cell type enriched, 104.9 nCPM)
- HSPA1A: (cell type enhanced, 1181.6 nCPM)
- HSPA1B: (cell type enhanced, 432.4 nCPM)
- HSPA5: (cell type enhanced, 281.1 nCPM)
- HSPA6: (group enriched, 8.6 nCPM)
- HSPB1: (cell type enhanced, 342.9 nCPM)
- HSPG2: (cell type enhanced, 97.4 nCPM)
- HTR1B: (cell type enhanced, 4.7 nCPM)
- HYAL1: (cell type enhanced, 23.7 nCPM)
- HYAL2: (cell type enriched, 142.4 nCPM)
- IAPP: (cell type enriched, 1.4 nCPM)
- ICAM1: (cell type enriched, 105.4 nCPM)
- ICAM2: (cell type enriched, 176.0 nCPM)
- ID1: (cell type enriched, 608.4 nCPM)
- ID3: (cell type enhanced, 562.7 nCPM)
- IER2: (cell type enhanced, 247.9 nCPM)
- IER3: (group enriched, 83.7 nCPM)
- IFI16: (cell type enhanced, 198.1 nCPM)
- IFI27: (cell type enriched, 904.1 nCPM)
- IFI35: (cell type enhanced, 42.6 nCPM)
- IFI44: (cell type enhanced, 281.1 nCPM)
- IFI44L: (cell type enhanced, 501.3 nCPM)
- IFI6: (cell type enhanced, 200.4 nCPM)
- IFIH1: (cell type enhanced, 118.9 nCPM)
- IFIT1: (cell type enhanced, 106.0 nCPM)
- IFITM2: (group enriched, 478.9 nCPM)
- IFITM3: (group enriched, 492.4 nCPM)
- IFNAR2: (cell type enhanced, 336.1 nCPM)
- IFNAR2-IL10RB (IFNAR2-IL10RB readthrough): (cell type enhanced, 1.5 nCPM)
- IFNGR1: (cell type enhanced, 370.8 nCPM)
- IGF1R (insulin like growth factor 1 receptor): (cell type enhanced, 1591.5 nCPM)
- IGF2BP2: (cell type enhanced, 91.7 nCPM)
- IGFBP3: (cell type enriched, 105.8 nCPM)
- IGFBP4: (cell type enhanced, 60.4 nCPM)
- IGFBP7: (group enriched, 924.5 nCPM)
- IKBKB: (cell type enhanced, 229.2 nCPM)
- IL13RA1: (group enriched, 135.2 nCPM)
- IL15: (cell type enhanced, 54.5 nCPM)
- IL15RA: (group enriched, 37.7 nCPM)
- IL17RD (interleukin 17 receptor D): (cell type enhanced, 76.8 nCPM)
- IL18R1: (group enriched, 71.4 nCPM)
- IL1R1: (cell type enhanced, 312.2 nCPM)
- IL33R: (cell type enhanced, 1.1 nCPM)
- IL4R: (cell type enhanced, 197.2 nCPM)
- IL6: (group enriched, 3.1 nCPM)
- IL6R: (cell type enhanced, 88.4 nCPM)
- INMT (indolethylamine N-methyltransferase): (cell type enhanced, 7.3 nCPM)
- INPP5D: (cell type enhanced, 300.2 nCPM)
- IRAK3: (cell type enhanced, 468.8 nCPM)
- IRF1: (group enriched, 56.0 nCPM)
- IRF6: (cell type enhanced, 8.1 nCPM)
- IRF7: (cell type enhanced, 34.4 nCPM)
- ISG15 (ISG15 ubiquitin like modifier): (cell type enhanced, 100.3 nCPM)
- ISG20: (group enriched, 23.6 nCPM)
- ITGA1: (cell type enhanced, 497.4 nCPM)
- ITGA5: (group enriched, 76.7 nCPM)
- ITGA6: (cell type enriched, 920.9 nCPM)
- ITM2A: (cell type enriched, 909.6 nCPM)
- ITPR3: (group enriched, 100.5 nCPM)
- ITPRIP (inositol 1,4,5-trisphosphate receptor interacting protein): (group enriched, 51.8 nCPM)
- IVNS1ABP: (cell type enhanced, 220.4 nCPM)
- JAG2: (cell type enhanced, 75.2 nCPM)
- JAM2: (cell type enhanced, 440.2 nCPM)
- JCAD: (cell type enhanced, 444.2 nCPM)
- JUN: (cell type enhanced, 299.8 nCPM)
- JUNB (JunB proto-oncogene, AP-1 transcription factor subunit): (cell type enhanced, 222.9 nCPM)
- KANK3: (group enriched, 181.6 nCPM)
- KAZALD1: (cell type enhanced, 3.9 nCPM)
- KCNE3: (group enriched, 9.8 nCPM)
- KCTD12: (cell type enhanced, 143.2 nCPM)
- KDM7A: (cell type enhanced, 263.1 nCPM)
- KDR: (group enriched, 114.8 nCPM)
- KIF26A: (cell type enhanced, 13.1 nCPM)
- KLF10: (cell type enhanced, 31.9 nCPM)
- KLF11: (cell type enhanced, 32.4 nCPM)
- KLF2: (cell type enhanced, 567.9 nCPM)
- KLF4: (cell type enhanced, 101.2 nCPM)
- KLF6: (cell type enhanced, 296.4 nCPM)
- KRT19 (keratin 19): (cell type enhanced, 5.4 nCPM)
- KYNU: (group enriched, 66.6 nCPM)
- LAMA3: (cell type enriched, 542.0 nCPM)
- LAP3: (cell type enhanced, 82.6 nCPM)
- LAPTM4A: (cell type enhanced, 181.5 nCPM)
- LATS2: (cell type enhanced, 124.1 nCPM)
- LAYN: (cell type enhanced, 43.0 nCPM)
- LBX2 (ladybird homeobox 2): (cell type enhanced, 1.3 nCPM)
- LCN10: (group enriched, 2.8 nCPM)
- LCN6: (cell type enriched, 1.9 nCPM)
- LDLR: (cell type enhanced, 88.6 nCPM)
- LDLRAD3: (cell type enhanced, 563.6 nCPM)
- LEF1: (cell type enhanced, 1148.3 nCPM)
- LEPR: (group enriched, 493.1 nCPM)
- LFNG: (group enriched, 23.9 nCPM)
- LGALS3: (cell type enhanced, 145.4 nCPM)
- LGALS9: (cell type enhanced, 25.1 nCPM)

Gene class: Elevated expression in endothelial cell (brain cell type)
